Organism: Homo sapiens
Source: HGNC gene groups

Members (18):
- STS (steroid sulfatase)
- ARSI (arylsulfatase family member I)
- SGSH (N-sulfoglucosamine sulfohydrolase)
- SULF2 (sulfatase 2)
- ARSK (arylsulfatase family member K)
- IDS (iduronate 2-sulfatase)
- ARSG (arylsulfatase G)
- ARSA (arylsulfatase A)
- ARSB (arylsulfatase B)
- ARSH (arylsulfatase family member H)
- ARSF (arylsulfatase F)
- ARSC2 (arylsulfatase C, isozyme F)
- GNS (glucosamine (N-acetyl)-6-sulfatase)
- ARSD (arylsulfatase D)
- ARSJ (arylsulfatase family member J)
- GALNS (galactosamine (N-acetyl)-6-sulfatase)
- SULF1 (sulfatase 1)
- ARSL (arylsulfatase L)

Gene group: Sulfatases (ARS)
Sulfatases EC 3.1.6. are enzymes of the esterase class that catalyze the hydrolysis of sulfate esters. These may be found on a range of substrates, including steroids, carbohydrates and proteins. Sulfate esters may be formed from various alcohols and amines. In the latter case the resultant N-sulfates can also be termed sulfamates.  Sulfatases play important roles in the cycling of sulfur in the environment, in the degradation of sulfated glycosaminoglycans and glycolipids in the lysosome, and in remodelling sulfated glycosaminoglycans in the extracellular space. Together with sulfotransferases, sulfatases form the major catalytic machinery for the synthesis and breakage of sulfate esters.
Identifier: HGNC group 410
